Organism: Homo sapiens
Source: DisGeNET, all sources
Class: Disease or Syndrome

Score 0.3 or more (3):
NPPA AGT MYH9

Score 0.1 to 0.3 (14):
CRP, TNF, AGTR1, CDKN1A, CYP2J2, HMOX1, IL6, MMP2, MMP7, MMP9, NOS2, NOS3, NPPB, TIMP4

Score below 0.1, mostly text-mined (19):
REN ANGPT1 ANGPT2 SERPINC1 AVP VPS51 CYBB ACE EDN1 ICAM1 KLK1 NFE2L2 PKD2 SLC12A1 TM7SF2 TRPC6 TRPV1 ACE2 TRPM6

Disease: Renal hypertension
UMLS: C0020544
